Organism: Homo sapiens
Source: Enrichr library Cancer Cell Line Encyclopedia
Set type: genes highly expressed in a cancer cell line relative to other lines
Resource: https://portals.broadinstitute.org/ccle/home

Genes (248):
MARCHF3, AAMDC, ABCA13, ABCA4, ABCC12, ABTB2, ACSF2, ACVRL1, ADAMTS9, ADARB2-AS1, ADCY1, ADPRHL1, ADRA1D, AHRR, ALX1, ANGPT2, AP2A2, ARHGEF15, ARVCF, ASAP3, ASB6, ASTN1, BACH2, BPI, BRINP2,
C2CD4C, CACNA2D2, CALB1, CALCRL, CAMK1G, CBLN2, CCDC63, CD99P1, CDC14A, CDH4, CDH9, CDO1, CDON, CECR2, CHD5, CLEC3A, CLEC3B, CNTNAP1, COL2A1, COL5A3, COL9A1, COLEC11, CPZ, CRH, CTNNB1,
DAB1, DACT3, DCC, DIO3, DISP3, DKK2, DLGAP2, DLL4, DPP6, DPYSL4, DUSP12, DUSP7, EBF2, ELFN1, ELSPBP1, EP400, EPHA3, EPHB3, ETV1, ETV4, ETV5, EVI5L, EXD1, FAM43B, FAM9A,
FGD5, FGFBP3, FILIP1, FKBP1B, FLT4, FOXC2, FOXN3, FOXP2, GFRA1, GFRA2, GGN, GLI3, GLYATL1, GLYATL2, GPR162, GPR4, GRIP1, HCRTR1, HDAC5, HEY1, HHIPL2, HIC1, HIP1, HMX1, HOXC13,
HS3ST6, ICOSLG, IDI2-AS1, INPP5F, IRX1, ISLR, JPH3, KCNJ10, KCNJ12, KIRREL2, KLF9, LGR5, LHX2, LHX4, LIM2, LINC00311, LINC00473, LOC100130705, LOC100505776, LOC100505797, LOC100505933, LOC100506012, LOC100506718, LOC100506777, LOC100507009,
LOC100507106, LOC100507642, LOC158696, LOC340074, LOC388780, LRRC4C, LRRTM4, MAMDC4, MAMLD1, MAP1S, MAPK8IP3, MATCAP1, MCC, MGC12916, MIA3, MOSPD1, MRGPRX3, MRI1, NATD1, NCAM1, NCKAP5, NETO1, NHSL1, NKX2-5, NOVA1,
NPTX2, NRXN2, NRXN3, OLFM2, OLFM3, OLIG2, PAK6-AS1, PAQR9, PARD6G, PCSK6, PDPN, PDZD2, PEG3, PEG3-AS1, PER2, PI4K2A, PIP4K2B, PKNOX2, PLCD1, PLCD4, PLXNA4, POLE, PTPN9, RAB2A, RABL6,
RANBP3L, RASIP1, RBPJ, RERE, RGS9, RHBDL2, RHEBL1, RHOBTB2, RSPO2, RTL9, S1PR5, SALL1, SAMD14, SCARA5, SCN4B, SCNN1B, SCNN1G, SGTB, SHC2, SHC3, SHC4, SHISA3, SHISA9, SIRAL2, SLAIN2,
SLC12A5, SLC17A7, SLC24A4, SLC8A2, SNAPC2, SNED1, SPATA22, SPMIP8, SPON2, SPRED2, SULT1C4, TACR3, TARS3, TCF7L1, TECTA, TGFB3, TGM3, TLL2, TMEM132C, TMEM132E, TMEM145, TMEM164, TMEM204, TNRC6C, TPPP,
TRAPPC9, UNC13A, USP31, UST, VAT1L, VGF, VMO1, WNK3, WNK4, WSCD1, WT1, WT1-AS, XCL1, XKR4, ZBTB46, ZBTB8B, ZFHX2, ZFR2, ZIC1, ZNF182, ZNF215, ZNF423, ZNF436

Gene list: TE441T SOFT TISSUE
